# GOBP_POSITIVE_REGULATION_OF_TRANSMISSION_OF_NERVE_IMPULSE

Organism: Homo sapiens
Source: MSigDB 2026.2.Hs, GO biological process

positive regulation of transmission of nerve impulse

Members (6):
CARTPT, ITGA2, HCRT, MTNR1B, CHRNB4, GBA1

Exact source: GO:0051971
